Set: Simpson-Golabi-Behmel syndrome
Species: Homo sapiens
Database: Enrichr library Rare Diseases AutoRIF Gene Lists
Set type: genes associated with a disease
Resource: https://amp.pharm.mssm.edu/geneshot/

Genes (160):
CD14, G0S2, RBP4, FGF9, UCP1, IGF1, CXCL10, LBP, OSBP, ZIC1, SLPI, CYC1, ADIPOQ, SIRT1, HHEX, UXS1, SRI, GPC6, CCR2, MARS1, EGR2, MAK, TNFRSF11A, HIF1A, CCL2,
MEN1, PIGA, GIP, SLC16A7, LPIN1, BAMBI, GREM1, CD163, CDK6, NFE2L2, CIDEA, APOE, CASP8, FABP4, IRAK2, TIFAB, PTH, RPGR, IL6, NOTCH3, TGFB1, EGR3, SLC35B2, FGF10, IFNG,
AIP, ATG7, LCA5, SP1, WNT1, TCF4, HSD17B2, CRP, AOC2, TCF21, IRS1, APLN, HSPB1, CPXM1, ITGB3, IFI16, TEK, FGF2, TNFSF14, HEBP1, KY, IL1B, GZMA, RPL32, EBP,
VEGFA, ANGPTL4, NODAL, CFD, TNF, FTO, MCTS1, PTGS2, TRAF6, HSPD1, TLR4, NAMPT, FNDC5, GIPR, GAL, CD81, TERT, EGR4, GPC4, GPI, TNFSF11, RELA, LPA, HPRT1, WT1,
KIF11, GHR, TG, TF, SPX, FAS, GPC1, TNFSF10, CTNNB1, SERPINE1, WNT8B, NSD1, CDKN1C, M6PR, ENO2, SMARCB1, EXT2, SLC16A4, PFKFB4, LPIN3, IRAK1, WNT3A, GPR101, IGF2, OFD1,
IDE, FGF1, IGF1R, HES1, CEBPA, PFKP, TTPA, GPC3, IGF2R, WNT5A, DPP4, SDHA, TLE3, SHH, OSBPL3, POMC, TENM2, TCF3, CYP19A1, RP2, ELOVL3, MMP9, CEP290, GPC5, LPL,
REG3A, IHH, PTN, OSBPL2, BMP4, TIMP3, MFAP5, AOC3, FURIN, TBX1
